# PMC3668636-cddis201384x7.xls-down-regulated Genes IMR-32-Unnamed 5

Organism: Homo sapiens
Source: Enrichr library Rummagene signatures
Set type: gene sets mined from supplementary tables of open-access papers
Resource: https://rummagene.com/

Labelled down (503):
HSPA12B, LNPEP, FST, OAS1, KAZALD1, SLC7A7, HEG1, TRIP6, TTC12, APOL1, CTAG1A, GPC5, HSPA1A, TMEM204, TSPYL2, KLHL3, OLFM3, SNTB1, CTSH, PITPNC1, ZNF503, NPR3, ARHGDIG, INSM2, AP1S2,
ABL1, CFAP69, ZDHHC22, DAAM2, GGACT, TMEM100, CRYGD, NYAP2, DRC3, SORBS2, CTAG1B, CCDC57, KCNAB2, PTPN14, WNK2, TMEM119, CFHR2, PTPRE, TRIM47, TIGAR, KMT2A, ARHGAP24, PLD1, RPH3AL, PLIN1,
AHNAK2, ARVCF, SLC6A9, KIZ, RBMY1J, JSRP1, DLGAP1, ATP6V1C2, PTCHD1, PRICKLE2, RAB3IL1, ZNF235, SUCLG2, RNF213, SCGN, SELENOP, HS3ST3A1, KCNK6, ESPNL, SOX8, KLF4, SLITRK6, FGF10, NIPSNAP3B, DYSF,
DOK7, LUM, THSD7A, LRRC4C, SLC29A3, MAST4, PCSK6, APOBEC3F, MEGF6, RASGRF2, DRD2, VMO1, CBL, ZFP36L1, LSP1, VASN, KLK1, TSTD2, HRH1, VIP, ARID5B, KCNQ1, KRT17, CHRM2, CIB4,
VSTM4, TMPRSS6, SGCD, IGFBP3, NRP1, CMTM2, AGTR1, KIF26B, ADAMTS10, PTPN5, SYNPO, PCDH9, PLXND1, APOBEC3D, FBN1, LAMP5, GRM4, PLB1, NSD3, ICAM5, FAM135B, ANXA8, GALC, NLRX1, AGK,
SLC2A4, ATG9B, VSNL1, H2AC18, TDRD12, PER3, ADAMTS12, CAMKK1, LIX1, FAM76A, ZBTB41, VPS53, ATP11A, CNTNAP4, CD33, TPO, RHOJ, RBMY1A1, DPT, GABRG1, ROR2, DNAJC5B, DCAF8, ACVRL1, SLC12A5,
SMAD3, EFCC1, MMP2, RBMY1C, LGALS3, FPGT-TNNI3K, KCNJ9, KSR1, GDF10, MUC4, MAN1C1, REST, RBMY1F, XAF1, CDH11, CFAP251, DYNC1I1, ARHGAP31, ANKRD35, MPIG6B, TBX15, CARD11, BMP2K, ARHGEF26, CYP1B1,
RILP, TSHZ2, TMEM106A, P3H2, ASIC4, GJE1, COL22A1, DGKH, DTX2, SOX9, SHISA3, NPW, ACOT4, BAZ2B, ELN, H2BC26, GFRA3, MCUB, LHX6, PARP4, KCNE1, MAMLD1, DLEC1, MME, AFAP1L1,
ABHD14B, GLB1L3, MLLT6, ZMAT4, SARDH, SORCS2, CYP2E1, PLPP3, MATN4, LTBP1, GDF15, IRF2, SRGAP3, ENPP2, HS3ST3B1, RPH3A, GATA4, AHNAK, B3GALT1, WDFY4, APOL4, EVC2, CFAP53, CMTM1, PIEZO1,
NDRG1, GRIN1, GAS7, H2AC8, BOC, NUDT13, POGLUT3, DSEL, ETS1, CAMKMT, SYT9, H1-5, NEU4, ATG16L2, FMOD, MAOA, SLC60A1, FLI1, C1QTNF1, ABTB2, HAND1, BBS9, AIFM2, IL4I1, MKRN3,
CCDC66, LHFPL1, SOX6, CDC42BPG, GBGT1, CRIP1, NLGN1, DUSP2, PRKN, PALM2AKAP2, ACP5, PRKD1, FAM110D, C2, NPAS2, UNC5D, FAAH, MARCHF8, FOXJ1, N4BP3, GREM2, PGM5, KLF11, RHBG, KLF6,
FBLN2, GSPT2, MYL3, HIPK3, ANPEP, DGKB, ERICH3, PRDM15, PLLP, PDE6B, GKN2, KCTD16, TBX5, H2AC19, LPCAT2, NUP153, COLEC12, BMPR1B, C1QTNF6, SPTSSB, WNT4, CFHR1, STARD8, ADRA2A, APOL3,
UTRN, SP5, ABCC3, DGAT2, FOXO1, IGFBP4, MSX2, BAMBI, TLE6, TSC22D1, SIX3, TMEM108, TM4SF1, TAGLN2, PRKCB, PPFIBP2, STK32A, FGFR1, PCOLCE, MRC2, PARP3, CGNL1, LTBR, COL5A1, TRIM50,
HIF3A, DMXL1, SLC12A8, NOTCH4, SNAI1, CATSPERE, PTK6, AMT, ZC2HC1C, NGF, PDE3A, MYO10, SACK1F, RBMY1D, AP5Z1, BDKRB1, RAB7B, ORAI3, SEMA5A, PARP12, PDIA2, SNTG1, COL6A1, PRR16, SPOCD1,
FOXC1, ALPL, SOX2, WNK4, HTR4, HES1, BANK1, JAG1, KIAA0825, FLRT1, KLF2, PTPRD, C2CD2L, RBMY1B, SFRP5, IZUMO4, RAD9B, ARHGAP22, TEKT4, LMOD3, ANXA8L1, RBMY1E, SPTB, FOSL2, APOBEC3H,
GSX2, FHIT, PNCK, DES, SIGLEC6, SLC23A3, LRRN4, PMP22, NIPSNAP3A, RAP1GAP2, ABRAXAS1, DENND2D, SPAG8, TRAF1, SLC9A9, GSC, CXCL12, GABRG3, AQP1, SHOX2, FGFR2, PHKA1, MYOF, TAGAP, ICAM2,
BHLHE41, KLHDC9, ABCA1, IRF5, GLRA2, LRRTM1, RAPGEF3, NEK8, TEKT3, YLPM1, RPP25, SOCS3, LGALS3BP, TRIM59, SPHK1, CCK, PLXNA1, SAMSN1, RIPOR2, GADD45B, RNF207, APOBEC3B, ATP6V1B1, GRIK4, JADE2,
SEMA7A, EGR1, TSHR, APOC1, SPRY4, SCML4, ZP1, MAFB, NELL1, F10, ADM, SERINC5, APOBEC3G, TSPAN2, NUPR1, PLP1, MINDY1, ACSS1, H2AC4, ATP1A2, PGAM2, DKK1, N4BP2L1, MLH3, RSPO1,
ANAPC1, TNRC6C, GASK1B, DEFA5, CFAP92, ARHGAP6, TAC3, RAI2, CRYGC, HEXD, ZYG11A, HLA-DMA, PDGFRB, ISLR, APOL2, LGR4, MTMR10, SPATS1, GALNT18, ZNF385B, SCARA3, ENTPD5, HDAC9, TNNI3K, CD6,
SNED1, LGALS8, ERAP1, SMOC2, FER1L5, CNTNAP2, GABRB1, PATJ, ST6GAL2, HSPA1L, MORN1, RIT2, CX3CL1, LHFPL6, MAJIN, EGR4, QTGAL, MFAP2, CLMP, SPDYA, SIPA1L2, IP6K2, NRP2, SPOCK1, MR1,
DMGDH, TRIM14, ELMO1

Study: PMC3668636
